DHX57 (Homo sapiens): relations recorded in curated interaction databases

DHX57 interacts with ABT1 (BioGRID) [PMID 33961781]; ACTBL2 (IntAct/BioGRID) [PMID 28514442, 33961781]; ANOS1 (BioGRID) [PMID 33961781]; APOBEC3C (BioGRID) [PMID 33961781]; APOD (IntAct/BioGRID) [PMID 28514442, 33961781]; ATP1A1 (BioGRID) [PMID 35681168]; BARD1 (BioGRID) [PMID 22990118]; BHLHA15 (IntAct/BioGRID) [PMID 28514442, 33961781]; BMI1 (IntAct) [PMID 34316702]; BRD7 (BioGRID) [PMID 30940648]; BRDT (BioGRID) [PMID 30554943]; C1QBP (BioGRID) [PMID 32877691]; CAND1 (IntAct/BioGRID) [PMID 21145461]; CAPRIN1 (BioGRID) [PMID 29395067, 35271311]; CARD10 (IntAct/BioGRID) [PMID 32296183]; CBX2 (IntAct/BioGRID) [PMID 25416956, 32296183]; CBX6 (BioGRID) [PMID 33961781]; CCDC140 (BioGRID) [PMID 33961781]; CDC34 (BioGRID) [PMID 29564676]; CEP44 (IntAct/BioGRID) [PMID 25416956]; CFTR (IntAct) [PMID 36012204]; CGAS (BioGRID) [PMID 30471916]; CHCHD2 (BioGRID) [PMID 33961781]; CIT (BioGRID) [PMID 31586073]; CLEC3A (IntAct/BioGRID) [PMID 28514442].
DHX57 interacts with CLU (IntAct/BioGRID) [PMID 28514442, 33961781]; COPS5 (IntAct/BioGRID) [PMID 21145461]; CSDE1 (BioGRID) [PMID 29395067]; DCAF4 (BioGRID) [PMID 37689310]; DCTN1 (BioGRID) [PMID 34079125]; DCUN1D1 (IntAct/BioGRID) [PMID 21145461]; DDRGK1 (BioGRID) [PMID 32807901]; DDX21 (BioGRID) [PMID 33961781]; DDX3X (BioGRID) [PMID 29395067]; DDX50 (BioGRID) [PMID 33961781]; DDX54 (BioGRID) [PMID 33961781]; DDX56 (IntAct/BioGRID) [PMID 17353931]; DICER1 (IntAct) [PMID 21858095]; DRG1 (BioGRID) [PMID 35271311]; EEF1A2 (IntAct/BioGRID) [PMID 28514442, 33961781]; EIF3B (BioGRID) [PMID 35271311]; EIF3G (BioGRID) [PMID 35271311]; EIF4ENIF1 (BioGRID) [PMID 34133714]; EIF6 (BioGRID) [PMID 34079125]; EP300 (BioGRID) [PMID 33742100]; ESR1 (IntAct/BioGRID) [PMID 31527615, 33731348]; ESR2 (BioGRID) [PMID 29509190]; FAN1 (BioGRID) [PMID 25659891]; FBL (BioGRID) [PMID 34079125]; FBXW7 (BioGRID) [PMID 33658012].
DHX57 interacts with FGF13 (BioGRID) [PMID 33961781]; FGF3 (IntAct/BioGRID) [PMID 28514442, 33961781]; FGF8 (IntAct/BioGRID) [PMID 28514442, 33961781]; FGFBP1 (BioGRID) [PMID 33961781]; FKBP5 (IntAct) [PMID 25036637]; FMR1 (BioGRID) [PMID 29395067]; FNTB (IntAct/BioGRID) [PMID 26186194, 28514442, 33961781]; FXR1 (BioGRID) [PMID 29395067]; FXR2 (BioGRID) [PMID 29395067]; FZR1 (BioGRID) [PMID 33306668]; G3BP2 (BioGRID) [PMID 35271311]; GABARAP (IntAct) [PMID 20562859]; GLI4 (BioGRID) [PMID 33961781]; GLMN (IntAct/BioGRID) [PMID 28514442]; GRSF1 (BioGRID) [PMID 32877691]; H1-1 (IntAct/BioGRID) [PMID 26186194, 28514442, 33961781]; H1-2 (BioGRID) [PMID 33961781]; H1-3 (BioGRID) [PMID 33961781]; H1-4 (IntAct/BioGRID) [PMID 28514442, 33961781]; H1-5 (BioGRID) [PMID 33961781]; H1-6 (IntAct/BioGRID) [PMID 28514442, 33961781]; H1-7 (BioGRID) [PMID 33961781]; H2AB2 (BioGRID) [PMID 33961781]; H2AB3 (BioGRID) [PMID 33961781]; H2AC11 (BioGRID) [PMID 33961781].
DHX57 interacts with H2AC13 (BioGRID) [PMID 33961781]; H2AC15 (BioGRID) [PMID 33961781]; H2AC16 (BioGRID) [PMID 33961781]; H2AC17 (BioGRID) [PMID 33961781]; H2AC20 (BioGRID) [PMID 33961781]; H2AC4 (BioGRID) [PMID 33961781]; H2AC8 (BioGRID) [PMID 33961781]; HBP1 (BioGRID) [PMID 29911972]; HDLBP (BioGRID) [PMID 36244648]; HEXIM1 (BioGRID) [PMID 29845934]; HSPA8 (IntAct/BioGRID) [PMID 28514442, 33961781]; IFI16 (BioGRID) [PMID 25693804]; IGF2BP2 (BioGRID) [PMID 29395067]; IGF2BP3 (BioGRID) [PMID 29212181]; IMMP2L (IntAct/BioGRID) [PMID 31617661]; KIF23 (BioGRID) [PMID 31586073]; KRR1 (BioGRID) [PMID 33961781]; KRT31 (BioGRID) [PMID 34133714]; KRT40 (IntAct/BioGRID) [PMID 32296183]; KRTAP10-1 (BioGRID) [PMID 25416956]; KRTAP10-3 (BioGRID) [PMID 25416956]; KRTAP10-5 (IntAct/BioGRID) [PMID 25416956]; KRTAP10-6 (IntAct/BioGRID) [PMID 32296183]; KRTAP10-7 (IntAct/BioGRID) [PMID 25416956, 32296183]; KRTAP10-8 (IntAct/BioGRID) [PMID 25416956, 32296183].
DHX57 interacts with KRTAP10-9 (IntAct/BioGRID) [PMID 25416956, 32296183]; KRTAP12-3 (IntAct/BioGRID) [PMID 32296183]; KRTAP2-3 (BioGRID) [PMID 32296183]; KRTAP2-4 (IntAct/BioGRID) [PMID 32296183]; KRTAP9-4 (IntAct/BioGRID) [PMID 25416956]; LARP4B (BioGRID) [PMID 29395067]; LARP7 (BioGRID) [PMID 26725010, 29845934, 33961781]; LIN28A (IntAct/BioGRID) [PMID 24778252, 33961781, 34816099]; LIN28B (BioGRID) [PMID 33961781]; LMNB1 (BioGRID) [PMID 34079125]; LRRC31 (BioGRID) [PMID 33005030]; LRRC59 (BioGRID) [PMID 34079125]; LRRK2 (IntAct) [PMID 31046837]; LYAR (IntAct/BioGRID) [PMID 17353931]; MACROH2A2 (IntAct/BioGRID) [PMID 28514442]; MAFB (BioGRID) [PMID 31822558]; MAGEB2 (BioGRID) [PMID 33961781]; MAST1 (IntAct/BioGRID) [PMID 32707033]; MEPCE (BioGRID) [PMID 29845934]; MEX3C (IntAct) [PMID 22863774]; MKRN2 (BioGRID) [PMID 29395067]; MNDA (IntAct/BioGRID) [PMID 25665578]; MOV10 (BioGRID) [PMID 29395067]; MRPS12 (BioGRID) [PMID 32877691]; MUCL1 (IntAct/BioGRID) [PMID 28514442, 33961781].
DHX57 interacts with MYC (BioGRID) [PMID 29467282]; MYCN (BioGRID) [PMID 35013218]; NAA10 (IntAct/BioGRID) [PMID 32296183]; NEIL1 (BioGRID) [PMID 33961781]; NEUROG3 (IntAct/BioGRID) [PMID 28514442, 33961781]; NFX1 (BioGRID) [PMID 31059266]; NOL12 (IntAct/BioGRID) [PMID 26186194, 28514442, 33961781]; NONO (IntAct/BioGRID) [PMID 30021884]; NOP56 (IntAct/BioGRID) [PMID 26496610]; NPM1 (IntAct/BioGRID) [PMID 26496610, 35271311]; NTRK1 (BioGRID) [PMID 25921289]; OASL (IntAct/BioGRID) [PMID 30833792, 33961781]; OBSL1 (BioGRID) [PMID 31343991]; OTUD6B (BioGRID) [PMID 36059274]; PABPC5 (BioGRID) [PMID 33961781]; PCGF5 (BioGRID) [PMID 34133714]; PLAGL2 (IntAct/BioGRID) [PMID 32296183]; PLEKHA4 (BioGRID) [PMID 31091453]; PRKN (BioGRID) [PMID 35509820]; PRM2 (BioGRID) [PMID 33961781]; PRR3 (BioGRID) [PMID 33961781]; PRRC2A (BioGRID) [PMID 29395067]; PSPC1 (BioGRID) [PMID 35271311]; PURG (BioGRID) [PMID 33961781]; R3HDM2 (BioGRID) [PMID 29395067].
DHX57 interacts with RAB7A (BioGRID) [PMID 34432599]; RACK1 (BioGRID) [PMID 35271311]; RAF1 (IntAct/BioGRID) [PMID 36244648, 37045861]; RARA (BioGRID) [PMID 26496610, 35271311]; RBM42 (BioGRID) [PMID 35271311]; RBM8A (BioGRID) [PMID 35271311]; RBMS2 (BioGRID) [PMID 33961781]; RBMY1A1 (IntAct/BioGRID) [PMID 32296183]; RC3H1 (BioGRID) [PMID 30209976]; RC3H2 (BioGRID) [PMID 30209976]; RECQL4 (BioGRID) [PMID 29229926]; RIOK1 (BioGRID) [PMID 21081503]; RPL10 (IntAct/BioGRID) [PMID 26496610]; RPL15 (BioGRID) [PMID 33961781]; RPL17 (BioGRID) [PMID 33961781]; RPL19 (BioGRID) [PMID 33961781, 35271311]; RPL23A (BioGRID) [PMID 33961781]; RPL26L1 (BioGRID) [PMID 33961781]; RPL27A (BioGRID) [PMID 33961781]; RPL3 (BioGRID) [PMID 33961781]; RPL31 (BioGRID) [PMID 33961781]; RPL37 (BioGRID) [PMID 33961781]; RPL4 (BioGRID) [PMID 33961781, 35271311]; RPS10 (BioGRID) [PMID 33961781]; RPS11 (BioGRID) [PMID 35271311].
DHX57 interacts with RPS13 (BioGRID) [PMID 33961781]; RPS14 (IntAct/BioGRID) [PMID 28514442]; RPS16 (BioGRID) [PMID 33961781, 35271311]; RPS19 (BioGRID) [PMID 33961781]; RPS2 (IntAct/BioGRID) [PMID 26186194, 28514442, 33961781]; RPS20 (BioGRID) [PMID 34079125]; RPS3 (BioGRID) [PMID 33961781]; RPS3A (BioGRID) [PMID 33961781]; RPS6 (BioGRID) [PMID 33961781]; RPS8 (BioGRID) [PMID 33961781]; RPS9 (BioGRID) [PMID 33961781]; RPSA (IntAct/BioGRID) [PMID 26186194, 28514442, 33961781]; RPSA2 (BioGRID) [PMID 33961781]; RRS1 (IntAct/BioGRID) [PMID 28514442, 33961781]; RSL1D1 (BioGRID) [PMID 33961781]; RSPO4 (IntAct/BioGRID) [PMID 32296183]; RYBP (IntAct) [PMID 34316702]; SART3 (IntAct/BioGRID) [PMID 28514442]; SERBP1 (BioGRID) [PMID 34079125]; SESN2 (IntAct/BioGRID) [PMID 28514442, 33961781]; SFPQ (BioGRID) [PMID 35271311]; SIRT7 (BioGRID) [PMID 22586326]; SLFN11 (BioGRID) [PMID 33536335]; SNRNP70 (BioGRID) [PMID 29802200]; SOX2 (BioGRID) [PMID 34732716].
DHX57 interacts with SRC (IntAct/BioGRID) [PMID 28514442, 33961781]; SRP19 (BioGRID) [PMID 35271311]; SRP68 (BioGRID) [PMID 35271311]; SRP72 (BioGRID) [PMID 35271311]; SRP9 (BioGRID) [PMID 35271311]; SRSF1 (BioGRID) [PMID 33961781]; SRSF4 (BioGRID) [PMID 33961781]; SRSF5 (BioGRID) [PMID 33961781]; SRSF6 (BioGRID) [PMID 33961781]; STAU1 (BioGRID) [PMID 29395067, 36232890]; SURF6 (BioGRID) [PMID 33961781]; SYK (IntAct/BioGRID) [PMID 32707033]; SYNCRIP (BioGRID) [PMID 29395067]; TARDBP (BioGRID) [PMID 20020773]; TDRD3 (BioGRID) [PMID 29395067]; TIPARP (BioGRID) [PMID 35439318]; TOP3B (BioGRID) [PMID 29395067]; TPT1 (BioGRID) [PMID 35271311]; TRIM56 (BioGRID) [PMID 29395067]; TRIM67 (BioGRID) [PMID 36215168]; TTLL12 (IntAct/BioGRID) [PMID 28514442, 33961781]; UBB (IntAct/BioGRID) [PMID 28514442, 33961781]; UFL1 (BioGRID) [PMID 32807901]; WWP2 (BioGRID) [PMID 31048545]; YBX2 (BioGRID) [PMID 33961781].
DHX57 interacts with YTHDF3 (BioGRID) [PMID 29395067]; ZBTB48 (IntAct/BioGRID) [PMID 28514442]; ZC3HAV1 (BioGRID) [PMID 29395067]; ZDHHC17 (IntAct/BioGRID) [PMID 28514442, 33961781]; ZKSCAN8 (BioGRID) [PMID 33961781]; ZNF324B (IntAct/BioGRID) [PMID 28514442, 33961781]; ZNF346 (BioGRID) [PMID 33961781]; ZNF467 (BioGRID) [PMID 33961781]; ZNF473 (IntAct/BioGRID) [PMID 25416956]; ZNF524 (BioGRID) [PMID 33961781]; ZNF574 (BioGRID) [PMID 33961781]; ZNF587 (IntAct/BioGRID) [PMID 32296183]; ZNF653 (BioGRID) [PMID 33961781]; ZNF668 (BioGRID) [PMID 33961781]; ZNF689 (BioGRID) [PMID 33961781]; ZNF707 (BioGRID) [PMID 26186194]; ZNF777 (BioGRID) [PMID 33961781]; ZNF837 (IntAct/BioGRID) [PMID 32296183]; ZRANB1 (BioGRID) [PMID 35944360]; ZSCAN31 (IntAct/BioGRID) [PMID 28514442, 33961781].